positive regulation of ceramide biosynthetic process
Homo sapiens, Gene Ontology annotations

Any process that activates or increases the frequency, rate or extent of ceramide biosynthetic process.

Identifier: GO:2000304
Synonyms: positive regulation of ceramide anabolism; positive regulation of ceramide biosynthesis; positive regulation of ceramide formation; positive regulation of ceramide synthesis
Parent terms: is a positive regulation of sphingolipid biosynthetic process; is a regulation of ceramide biosynthetic process
Regulates: positively regulates ceramide biosynthetic process
Aspect: biological process
Evidence codes: IBA biological aspect of ancestor; IDA direct assay; IEA electronic annotation; IMP mutant phenotype; ISS sequence or structural similarity

Genes annotated directly (5):
- PLA2G6 (phospholipase A2 group VI): involved in, IBA
- ENPP7 (ectonucleotide pyrophosphatase/phosphodiesterase 7): involved in, ISS; IEA
- SPHK2 (sphingosine kinase 2): involved in, IDA PMID:16118219; IEA
- SIRT3 (sirtuin 3): involved in, ISS
- PRKCD (protein kinase C delta): involved in, IMP PMID:19279011
